VIIAf (part 2 of 2)
Homo sapiens, Harmonizome dataset Allen Brain Atlas Adult Human Brain Tissue Gene Expression Profiles

Set type: tissue
Association: gene-tissue associations by differential expression of gene across tissues
Measurement: gene expression by microarray

High expression, continued:
RSBN1L, C4BPA, CGRRF1, CDK9, SMIM19, C17orf100, SEC24B, BARHL2, MNMIP1, SPHKAP, ABL2, PPFIA4, ELMO1, RNF182, ACAP2, PARD6A, WDR89, LURAP1L, SFXN3, RPS24, GNB3, ACTL9, ZGLP1, RAET1K, ZNF85,
PRRT2, NCOA3, PAGR1, SMTN, CPVL, UNC80, MAPK1IP1L, DPEP1, IQCN, TRIR, PDIA2, WDR20, FREM1, CLVS2, SOCS1, ZNF66, ZNF559, DOK4, PISD, ABCA7, EPHB1, NUP188, RHBG, AGO4, PILRB,
ADAMTS2, ZNF606, EEF1A1, PLK1, OTUD3, TOR1B, TRMT44, RPL3, SNRPN, LINC00442, GPATCH1, DHRS13, ODF2, CDC26, NUP43, TNRC6C, LINGO3, USP13, MSMP, LPCAT3, QSER1, TAS2R5, ACAD8, CLIP1, INSM1,
ARMC7, CACNG2, H4C5, SYBU, SLC26A10P, MICAL3, NPM1, CEP128, CDHR3, SPATA6L, CARD17P, GNA15, NUP133, PURB, RAI2, RPL23, ZNF627, KRTAP10-1, MSRA, VPS53, MAGEB1, PTGR3, RBL1, EPB41L4A-AS1, DTYMK,
ELK4, ANKH, SLC34A1, CHCHD7, ARL5B, ZNF439, FGFR1, LRCH4, LOC393078, MREG, GABRD, BFAR, NRF1, HACD1, SMCP, ERI1, ZC3H18, RPL18, NSUN2, OSBP2, H2BC8, AP1S3, KCNK9, HKDC1, LSM2,
STGC3, ZNF765, WDR11, MTREX, ZNF337, PILRA, LOXL2, EXOSC10, LOC100132147, RELL1, ING2, ZNF77, ZNF652, PLVAP, GJA5, YTHDF1, CKAP2, ELP3, GTF3C2, PPA1, TUSC3, GOLGA2P3Y, MTMR3, CHAD, SETDB1,
CTCF, VARS2, MCM5, SMIM20, RPL4, GLB1L3, CRCT1, CES2, GDAP2, MTRF1L, USP4, TIGD3, LINC00602, UTP6, GLIS1, ZNF75D, MTNR1A, SLC25A38, SPDYE2B, CWF19L2, CLK2, AXIN2, ZNF385B, KCNN2, MAPK15,
UPF3B, SYT9, DPY19L2, PSPC1, PRSS3, SH3GL2, RPS15, CA3, RASGEF1C, ACBD3, AP5B1, TXNRD2, NXPH3, PBRM1, ZNF136, ARID3B, ANGEL2, GOSR1, UQCRH, SEC62, NAB2, GOLGA3, SPOCK1, BCORL1, HSCB,
FAM222A-AS1, BANP, WDR33, SEPHS1, TCF15, KAT5, MC1R, XBP1, CGN, LRRC38, RBAK, P3H1, SLC35F4, RPL8, DDX39A, ZNF235, PROM2, SCUBE2, USP49, CYP2R1, CNOT10, PRPSAP2, TSC22D3, FOXJ2, PPBP,
CYP20A1, TRIM72, USP42, YTHDF2, TRIM13, SCML2, RPRD1B, ESRP2, SLC26A2, HPCAL1, SH3BP5, BRME1, KASH5, RMI1, NOP2, DNAJC17, ST3GAL2, GCN1, SNRPD1, NDST3, DND1P2, SCNN1G, TTC39B, CCNL2, TCP10L,
SYNGR1, ZNF763, CTBP2, MAPDA, STK17B, ZNF773, KDM4B, KIAA0232, FBXO25, CDH18, RPL10A, FKBP14, GATA4, DPF3, RUNX1T1, NFYA, GGA1, PHC1, PSMG4, SLC15A4, RBM38, WDCP, PDE1A, SAC3D1, SLC27A2,
GOLGA8A, DDX5, CDIN1, UBN1, INO80C, RPL36AL, TTTY6B, ATF6, DDB2, MRS2, HAUS8, RADIL, YIPF7, PCBP1-AS1, KDM6B, EPC1, MUTYH, KLHL8, CDH22, POPDC2, CWF19L1, IFRD1, IMMP2L, HMGB3P30, WWOX,
ZNF768, CCDC142, ZNF484, ESCO1, DHDDS, ZNF577, BAZ2A, ANAPC4, ZFY, FGFRL1, KLF13, POLR1HASP, GATAD2A, FMNL3, POLA2, LOC727916, SLC60A2, CBFA2T3, ABHD16A, LINC00265, FARP2, ADAT2, ITPRID2, PAX5, ZNF263,
TIMM23, ALMS1, CTSF, POLR2I, VN1R1, HNRNPF, KRTAP4-2, P3H3, SPEN, SF3A1, YAE1, STAC, FOXN4, HPDL, FIGNL2, ENPP1, ARIH2, KIF2C, ZDHHC5, SNHG12, SARM1, MRPL30, TAS2R19, OXCT2, PRR14,
AK9, UCKL1, NDUFA10, RALGAPB, PARP16, TAF1D, TGM7, SYCP2L, NFIA, GPALPP1, EHD1, TDP1, TBC1D2B, TDRKH, LAMC1, DROSHA, EIF4A2, POLR1E, HS3ST1, MTO1, LOC646870, ENTR1, ANKRD20A7P, RPL29P2, PDE6D,
FUT4, CFAP96, ZNF563, LOC100131510, KATNA1, TGS1, AFF2, SCYL3, SPDYE3, B4GALT1, SPEN-AS1, ABHD14B, NUP210, LRRC28, FGF14, MYO15A, RPL38, USP34, ABCC8

Low expression (2532):
BATF2, TTF2, HTRA3, MR1, GIMAP5, ALG1L1P, IFI44L, BCAN, TAX1BP3, STING1, SLC9A2, RAB5C, CD248, GMIP, WNT5B, TBC1D22A, RCSD1, ISG15, PEBP4, SIL1, CLIC3, IFITM1, ACKR3, PEMT, LMF1,
SLC13A5, C1QL1, ITM2A, MFSD2A, NTPCR, KIAA1671, ZNF517, LAMC3, APBB2, CTSS, MLEC, ISG20, LRRC8D, ANGPTL4, FST, MT1G, IFITM2, SOX21, RBPMS, SCARB1, SCAND1, TIE1, TAGLN2, AEBP1, SLC38A11,
NT5E, FN1, RAB1B, KCNE4, PRKG2, GSTT2, MT1A, RRP12, VWF, C1QTNF7, NR0B1, CTSV, MT1E, LAMA3, ALKBH6, ADM, SPCS1, FCGBP, LAYN, GSTK1, STAP2, RGS3, TIMP3, SLC15A3, ITGA6,
CYP46A1, ZFYVE1, FKBP8, PTPN13, SHB, APOL3, PROS1, PDE6B, KIFC3, SAMD15, CXCL2, MGC2889, CRB2, MT1B, PARP12, INHBB, ADGRG6, PSMD13, VIM, RTF2, RAMP3, SELENBP1, LINC01102, CARD10, KIF11,
TP53I13, DNAJC11, F13A1, DRC1, MEAF6, TVP23A, GNPDA1, MX2, TAF10, TM4SF18, CDH11, FGF13, RRP36, PLEKHA2, CXCL12, IGFL4, C1RL, DAP, CH25H, ECSCR, KANK3, HYOU1, REEP1, PAMR1, ENO1,
TEDC1, ITM2C, EMX2, FXYD5, ROR2, THBS4, FGD3, SOWAHC, ZNRD2, DHRS3, E2F1, HLA-E, PCYT1A, MON1A, TNFRSF10B, IFITM4P, JAG1, SLC38A3, LOC729305, BST2, GGT5, ZNF853, GFRA1, MYO10, KLRC3,
HERC5, NELFE, ADIRF, TNIP2, SGSH, ZSCAN5A, TRMT2B, LHFPL2, FES, RND3, GNAI2, LDAH, TSEN34, SHISA7, CMBL, CDH6, IARS2, TAPBPL, CRTAP, CTAGE11P, EMX2OS, ABCD1, SPTBN1, GEM, MYL5,
MYCT1, SLC39A11, PLLP, WLS, BLOC1S1, BCL3, BBS4, CHST1, CMKLR1, MVB12B, MDH1B, PLAAT4, MACC1, LOC100130331, STX17, PRXL2B, UBE2L3, PARP3, CCN5, PDLIM4, NAT10, GBP4, HBA2, RIN2, SCO1,
ARHGDIB, RHOBTB1, ANKRD30BL, CCDC85B, PAPSS2, TNFSF10, ID3, OSBPL5, CYP1B1, PLAC9, GAMT, SOX6, SDC4, SMOC1, POU3F1, CLDN5, PML, MOV10, PROM1, H1-1, PLA2G4A, LINC01260, SDC3, ALDH4A1, TBX3,
TGFBR2, MLPH, INF2, CYB5D2, CMTM8, FGR, PHGDH, TPGS1, SCFD2, TPPP2, BLVRB, TNFSF13, SLC49A4, RBM43, GDF1, NTSR2, PARVA, KYAT3, PHLDA3, NCAM1, EIF3C, GRN, SHKBP1, CFL1, CST5,
SEMA3C, CLEC3B, CRISPLD1, CD58, TEN1, TINCR, SNTA1, LMO1, MX1, MYRF, AKIRIN2, PMAIP1, CRYGA, LOC100240735, GPR4, ACVRL1, GIMAP7, RHCE, ACBD5, BICC1, FBLN5, FGD5, ASXL3, POLD4, FOXQ1,
DOCK6, SLC25A48, MTTP, AGRN, FAM161B, MYH11, FSCN1, DCX, PLXND1, NRP2, LOC100132831, PIERCE1, PODXL, SP110, ATOH8, KLRC2, ARSA, GRM5, WARS1, RNASET2, TADA3, RAB20, CD68, EDNRA, GNG8,
IL32, USP5, ANTXR2, LOXL1, A2M, ST6GAL1, BEX4, PARP14, EGLN3, EGFL7, SAT1, LAMTOR1, UNC93B1, TM7SF2, CGNL1, LOC339352, DIMT1, INSM2, DCLK2, GBA1, SOWAHD, RNF181, XKR9, GIMAP8, PSENEN,
CDKN1A, SH3BP4, VSTM1, KDR, ALDH1B1, CEBPD, POTEKP, NUDT14, BTNL10P, DMAC2L, DCN, ZNF710, DMWD, TEX264, PXMP4, ECE1, COPB2, IFIT3, ATP10A, BAMBI, BCAP31, KIF26A, LOC388955, C1QL2, BMP7,
RENBP, ZNF106, SNX1, LIMS2, SLC22A3, SLC1A4, CAV2, HSPA12B, NDUFAF3, STBD1, RWDD2B, PSMB10, GADD45GIP1, ITPA, MAN1B1-DT, TCN2, ABCG2, SLCO1A2, AP3B1, VANGL1, ETS1, ADGRG1, SSX2B, SRARP, ZFP36,
USP35, GRB14, LOC100294033, GSS, IER3, NLGN4Y, ISOC2, LOC727803, PPP1R3C, COL9A2, CARS1, CSPG4, LOC391334, NGRN, SDCBP2, FRMD4B, KCTD17, CNN1, ST6GALNAC1, EXOC5, B3GNT9, LGI3, PHLDB2, FAM86B3P, VWDE,
TTC28, REXO1, APLP1, LCNL1, TACC1, MLKL, ZDHHC4, SYNPO2, CXCL14, VAC14, MRPS16, HHAT, SLC29A4, SEC14L2, PDE8B, HACD4, ADA, BCL6B, PSME1, SPR, KLF4, EDN3, SOD1, CDH13, AGBL1,
JAM2, GBP3, PSMB8, DENND3, UBA7, SLC3A2, HBA1, IRAG1, EMC10, PFDN1, GLUD2, RSAD2, CFAP90, OR8B8, ACTBL2, SOX11, NR2F2, PLD4, TLR7, SLC29A4P1, KIF13B, ST8SIA4, LTBP4, OLR1, CGB1,
SVOPL, WNT4, CST3, EMG1, SNX22, FOXL2, BDH2, HEPH, ANAPC15, DYSF, MRPL49, FMO2, HSPB1, WDR35, MGP, HMG20B, LSMEM2, LOC344593, GALNT2, OAS3, PTGER4, CHCHD5, HES4, IL1RAP, RAB29,
CRIP1, LARP1, EPHB2, RASD2, TBX2, FETUB, MRPL41, PTPN5, PRKCQ-AS1, DIO3OS, LIMCH1, KXD1, KCNN3, SHISA4, VSTM2A, TMEM171, JOSD2, EFCAB6, C11orf97, CFAP20DC, ABHD16B, SIPA1, PECAM1, EMP1, NRARP,
UAP1L1, APOD, KLRC1, NOSTRIN, CFD, MPPE1, VCP, MYBPC1, ARHGAP10, GJA4, PDGFRB, ADRA1D, SERINC5, EPB41L4A, RXRA, GAB2, ERCC1, IGSF10, TLCD5, GSTZ1, MT1L, CD9, PDLIM7, DIPK1C, CARHSP1,
RAB22A, BCAT1, C10orf67, CRIP2, MIER2, KCNA6, GALNT10, BAIAP3, IQGAP1, KCNA5, CLEC14A, ZMYND12, WWC1, PRKD2, MYLK2, ANXA1, RBM20, PARP9, NUDT16, SLC24A1, ABR, MT1H, MAFK, LRP10, DCAF4L2,
LRRTM1, DPM2, FZD2, SLC48A1, IKBIP, LRP5, CES5A, RMI2, CCDC86, GREM2, GBP2, CAPZB, NEIL2, ABCB1, F3, CD22, PHLPP1, CAP1, ENG, MAN2B2, CFAP276, RAB3IL1, LRRC32, PTDSS1, PSTPIP1,
DEF6, VSIR, CABCOCO1, PRICKLE2, CHST15, XAF1, WBP11, CHMP4B, MAPK8IP1, ATP6V0A4, TRAM2-AS1, CDC14A, PDE7B, OLFM2, BRINP2, SAPCD2, WDR86, FRMPD2, NEK11, SCAF1, GLRX5, FIGN, RHOA, ARHGDIA, CFAP52,
PTPRE, DPP3, ETV6, PLBD1, KCNK2, AVPR1A, CIDEA, HSPBP1, SUSD5, FSTL1, ATL1, ARID5A, ARSL, FMOD, BABAM2, PACRG, GIMAP4, SLC12A8, MBNL3, ABCA9, SPPL3, ME1, ZCCHC24, MRPL55, LDOC1,
PLCB2, CFAP73, C11orf65, PTRH1, VCX2, MT2A, NIPA2, TRIM34, THEMIS2, ISYNA1, AFAP1-AS1, BARD1, CCNA1, PPP1R42, RANGAP1, TBC1D14, CAV1, TPRG1L, LY96, PTGFR, NECAB1, GGTA1P, NKAIN3, PRKCH, RASL10A,
INCA1, ICAM2, HHIPL1, SIGLEC11, GPIHBP1, TAFA1, FAM174B, LYRM9, CCN2, RHCG, TSPO, SQOR, MARCHF1, UROS, TMEM176A, ANTKMT, NAXE, RTL8C, KIF19, EZR, PRKCQ, C1orf198, EMCN, BTC, SLC2A5,
DNAH7, CYP7B1, SLC25A21, CFAP46, TMEM204, GNG7, RIMBP2, LCP2, PAXIP1-AS2, RHOB, ADGRF5P2, OR52N4, TMEM121, EXO1, TMEM44, TCEAL4, CHI3L1, RFX4, ADK, ACTR1A, EXOC3-AS1, MRPS12, SPTLC2, PRAF2, CSPG5,
FGFBP2, C1QTNF6, GPX1, PLEKHG3, PLCD1, MSH3, ARHGAP1, SIGLEC10, GPR183, CHEK1, MEGF6, LOC728819, C1S, LAMP1, ZC3HAV1, HLA-DRB3, OAZ2, DHX37, PTGDS, TFEC, ST6GALNAC2, NCAN, ERBIN, SYNE3, POLE4,
HMGB1P1, CFAP221, PSRC1, PLPPR5, RABEP2, PDZRN3, QPRT, CACNG6, TMEM268, CD177, ATP8A1, EMP2, GARIN1B, SPON1, FBXO7, PPP1R3G, MRPL17, ANKRD13C-DT, OSBPL3, PARM1, PPEF1, S100A1, RHBDD2, ERF, PNMA8B,
ATOX1, ARPC5L, PCOLCE2, CCL2, OLIG2, IGSF1, NEK10, ZDHHC24, FAM219A, PIGX, PGAP2, KPNA3, ZNF396, EPHX1, FAF1, PARP1, BACE2, SALL1, CLPB, CIAO1, RAB27B, DRC2, PDGFRA, PDE6H, GADD45A,
GJB6, DUSP6, RLBP1, HERC6, HBG1, ARRDC2, SH2D2A, HPSE2, DKK2, LDHD, PLS3, CPO, EVI5L, EHF, SNRPD2, WDR1, FKBP9, SDAD1, TSGA10, ROPN1B, SHC2, CAB39L, HTR7, GPC3, SEMA5A,
PDE4B, UNC5C, PPIF, PLPPR2, LIPT2, MATN1-AS1, KCNIP3, CSTPP1, ARFGEF2, TRAPPC1, NPM3, ID1, HSDL2, PPP1R36, KRTAP19-8, FRK, ADRB1, LRRC46, NSMF, ATP2C2, CHPF2, MAPKAPK3, TNS1, NBL1, SH3BGRL3,
NOL6, USP11, PHF7, FECH, TSPYL5, MAST4, BRMS1, ACTB, CIB1, NECAB3, CSGALNACT1, ROBO1, OR7E24, RAB36, FOXC1, PDE8A, NPNT, NPC2, TRIM63, EML1, MGC16275, ATF5, POPDC3, EOGT, PTRH2,
AGPAT4, CHRNA7, HDGFL1, TFPI2, TMCO4, CSF1R, LINC00839, PRMT2, MTOR, MAP7D2, YARS1, FAM20A, ITIH5, COX6B1, LOC441601, ASTN1, CBX4, OR13C2, FRMPD1, PCDH18, KLF2, ZNF771, CAPG, TAFA4, TOMM34,
IFITM3, CENPE, CHMP1A, DSCAM, GNAQ, ROPN1L, IL4R, HORMAD1, LINC01191, MYDGF, ALB, GTPBP3, RAC2, MED15, KCNN4, PKM, SREBF1, CYYR1, TMEM132B, DUSP8P1, DLEC1, SASH1, CTIF, VMA21, CLIC2,
INPPL1, GNG5, FAM177A1, DDX3Y, MN1, PXDN, LHFPL5, ZNHIT1, TGFB1, ACOT7, ARHGEF10, PIF1, OSR1, C2orf72, REST, B9D2, GPR17, SLC25A20, MYOF, CCDC102A, LRTM2, RARRES2, UTP25, PTTG1IP, ADCY5,
NQO1, TMEM131, TNFAIP3, LINC00652, GMFG, UCHL1, PALMD, KCNJ2, HMOX1, ARPC5, DIO2, NCKAP5L, PTGS1, NPL, YBX3, RAMP1, PLXDC2, AQP4, RAP2B, SPATA6, CIMIP5, VCX, CD109, MECR, STON2,
SLC29A3, CCDC77, SSC4D, NFATC2, LRRIQ1, DYNLRB1, CSDE1, VSTM4, ANKMY2, LRMDA, BMP6, GRAMD1C, EPSTI1, KCNH5, ARL2, MAOA, MIEN1, BOLA2, HDLBP, PSMB2, VAV1, ABHD15, CDH19, NIPSNAP3A, RTKN,
PRR13P3, TNFAIP2, IGFBP7, GLYR1, ADAP2, ABI3BP, ATRNL1, PHF11, MATN3, RHOU, SYT5, FDFT1, RAB31, BAALC-AS2, IRAK1, NMU, NEFM, BLID, LINC-PINT, SNORC, CHGA, CHMP7, B9D1, VSIG4, CANT1,
SPEF1, AR, ALDH7A1, HBG2, PMP2, ALDH5A1, MPST, CORO7, TCIM, PAPSS1, CFAP184, SLC27A4, ATP13A4, FUT8-AS1, VASN, CTSC, ADGRB1, CHID1, ATP6AP2, STK32C, TRIM14, LOC389199, FOXF1, TCTA, BCORP1,
LARP6, HEPACAM, GRM7, KIAA0930, QPCT, MAPK3, SH3BGRL, RNASEH2C, CX3CL1, MAOB, SARDH, PCDH11X, PPP1R26, BEND4, SMAD3, ARHGEF4, VOPP1, KIF17, HLA-DRB5, AP5S1, FBLN2, DMGDH, SESN3, SEMA5B, S100A11,
EDDM3A, BHLHE40, FRZB, DDX60, SLC19A3, LHPP, FANK1, CYB5R1, RAB2A, CRYBB2P1, SDF2L1, SALL3, TMEM17, C10orf90, AMPD2, GGACT, OR1D5, HDAC11, PRDM11, AGFG1, OSBPL1A, SLC7A11, PPP1R2B, SRI, RND1,
ADGRF5, B3GNT7, RGS4, FAM110D, SERF1B, CIMAP3, TMEM140, GPT2, CCDC127, PRDM16-DT, HS6ST3, MT1X, TLR6, AMZ1, HTR1D, LOC729680, MRM1, DBN1, UQCRQ, FLOT2, SCARA3, DRD3, HESX1, SLC8A3, DIAPH2,
DRC11, MBOAT7, RNF125, DIRAS3, PTPN14, FDX2, TMEM208, PRR18, PRDX6, TTC39A, MET, CALHM6, OPA1, IFIH1, TSPAN6, CCDC92, ARNT2, APOC2, HSPB8, TMCC3, IL34, HEXA, CD52, LRIG3, ALDH6A1,
EXTL2, ANGEL1, AGMAT, TMEM191C, LHX2, STXBP6, L3MBTL4, LOC727799, RAB6A, ARHGAP32, KLRC4, TDO2, NEU4, AK7, WFDC2, AGA, HHEX, MGC45800, SLC25A18, TOX2, LPCAT2, MARCHF2, IFNAR1, SLC40A1, SULF2,
GLDN, TMEM100, ACOX3, FOXO1, IRF9, CD38, SMIM24, HABP4, PALM2AKAP2, SYT17, ECHS1, NEK7, CRHBP, ADSS2, CASP7, NFE2L1, OR4K1, RTP4, SST, WFDC3, HMGCL, COL9A3, TXNDC5, MMP17, SDSL,
PSCA, B3GAT2, FMO4, COL1A2, TMEM38A, LINC00689, DMAC2, ARHGAP35, LY86-AS1, PRKD1, MOCS1, C2CD4C, ACRV1, GABRA3, TICAM1, FMN1, CALY, PLCE1, F12, FARP1, STX4, ALG14, S100A16, CAPN12, CFAP119,
FBLN1, BRD3OS, TMEM47, SPRING1, PCDH19, RRAS, ADGRE5, ACOT11, ARC, ACOT8, TMC6, TIMP2, RBP4, TSR2, SLC17A6, DRG2, VWA1, PRKAR1B, IFT22, HPGD, ANKRD29, CYBRD1, PWWP2B, MALL, FAM13C,
C8orf33, TRIM56, SOX10, RS1, PRR23B, EFHD1, PLEKHB1, STOML1, PYDC2, FAM81A, ITPRIPL2, POU3F2, JAM3, UCP2, HBQ1, PGR, CD63, ADCY7, TMEM91, CYTH4, SLC6A20, PRR5, IL18R1, MAL, SPATA1,
TYRP1, GNB1, TMEM131L, ACTC1, SMAD6, NPAS3, SIN3B, PIR, MYOZ2, POPDC1, SEMA3A, KRT17P5, NUTF2, ICAM1, HSDL2-AS1, CLIC4, PNPLA3, CYSTM1, CREG2, TMEM141, SLC12A7, PLXNB1, ADI1, LRRC4C, CCDC71L,
MNDA, ANKRD65, PRTN3, GNA14, CCK, IDH2, RAB11B, EIF5A2, LDB1, RHPN1, SLC6A13, TMED9, SORT1, OSCP1, CELSR2, CHRM2, MAP3K8, NENF, TMEM53, C1orf53, PAX8-AS1, NSUN4, ELF4, GLUL, FBN1,
CD226, RAB7A, GRIN1, TBC1D28, NOTCH2, ATP2A1, STARD13, ALPK1, TMEM181, FOXK2, OR7E36P, MBD2, GSG1L, SPMIP8, ADAMTS7, SELPLG, OR5L2, FCGR1BP, COL11A1, SH3TC2, COL9A1, NOP16, OR4C12, AGPAT1, PLD1,
HTRA2, LOC399815, EIF6, RBMS3, ADGRF5P1, DPYSL4, MRPL2, SLC35F2, PTPRT, PCDH11Y, SARAF, SFTPC, TRPV3, HMOX2, CDC42EP2, HLA-DRB1, LEPROT, TDRD7, FAM74A1, DCDC2, CDH4, COL6A2, COL25A1, LCA5L, PRDM16,
SPSB1, ZFHX3, SLC10A4, MYLK, LTBP1, SUCLG2, PAQR6, ROMO1, IPO11, NTN4, DRAM1, SH2B3, ROBO4, CXADRP3, BMP8A, CHCHD10, ETFB, ANKRD18DP, LINC03122, CINP, C21orf91, HBB, TMC4, HYKK, SAMD4B,
KCNJ8, KCNA4, DAAM2, CD4, RPRM, RECQL5, PRKCSH, P2RY12, CNKSR3, CYB5R3, CMPK2, EPHA10, PSD4, MICOS13, AGPAT5, TSKU, NFE2, CAVIN2, FLJ45248, GRIK4, FHIT, BCAS1, PPFIA2, DBNL, CD81,
MINK1, PLPPR4, CD53, NICOL1, OLFML2B, OLFML3, PAQR4, OR2M4, FUCA1, SOX2, LOC441052, IL17REL, ITPKB, BTNL8, CTXN1, DTX3L, PMEL, ENPP6, PARD3, C6orf62, DNAAF19, FYCO1, HENMT1, TTYH2, GNB4,
DTD1, ZMYM2, TAC1, IGFBP6, RNF144B, RHOC, RGS9BP, C3orf52, SLIT1, MYH9, C1orf122, ZNF713, C5orf58, KCNC2, BBOX1, PPP1R16B, NFASC, PAX4, LRRC27, BHMT, SLC1A2, PCDH17, KCTD16, CYTIP, IL13RA1,
PI16, BCL11B, NPY5R, RNF26, CPD, DDX60L, GDPGP1, RUNX2, SILC1, SLCO1C1, ERCC2, C20orf96, ANOS1, C1orf94, TGFBR3, ANXA2, FKBP9P1, BASP1, FBXO32, GXYLT2, ARLN, E2F3, CLIC5, FGF23, FYB1,
ARHGAP25, CD163, CD320, CMAHP, POLR2C, GPR88, TBC1D7, TUBA3D, PEX5L, TRIM22, APEH, C1QC, HTR4, KRT1, FBLIM1, AHR, HSP90AB1, FSTL3, UBE2R2, CNIH3, CMTM3, CCDC191, ITGA9, KAZALD1, F10,
VEGFB, NAV1, FTL, DUSP7, EIF3CL, MFGE8, LST1, NDST1, TMEM54, DCHS2, ENTREP1, ITGA1, AJAP1, EYA4, GTPBP4, FTH1, LDB2, TEK, ADGRL2, RHOBTB2, MEDAG, MYG1, CABLES1, FLI1, MRPS33,
P3H2, C2orf80, AK5, BTBD1, CLPTM1L, TMEM120A, RASAL1, SYDE2, BCL11A, ATIC, PEDS1-UBE2V1, NDRG1, NTNG1, AKTIP, ATP5IF1, HAR1A, CEBPA, CDKN1C, NIT1, SCN7A, LOC100128979, TMTC1, CPPED1, CDH20, ACSS3,
RGP1, CCDC178, CLSTN2, SH3BP2, ACTN3, LYLDT1, SORCS1, SLC12A6, LOC150519, UBD, AASS, ARPIN, PCYT1B, IDS, MATK, TXLNB, BSG, MAP4K4, NLK, DDN, HRH2, IFI44, TMPRSS6, CENPS, AIRE,
KCNS3, TOX3, MPV17L2, ADAMTS9, MRPL37, SLC22A23, TENM3, TMED8, GLIS3, TTN, LIME1, CHAC1, RIOX2, POMGNT1, PRRG1, SLC67A1, SPANXB1, RNASE1, ZNF217, LACTB2, MED19, FN3K, ADARB2, KIF6, CLIP3,
CCND1, MESP2, POU2AF3, PPFIBP1, SGK3, PLAAT3, SH3RF1, NKX3-1, DUSP22, CCDC85A, TCHH, HHATL, KLHL32, GPR26, BCAP29, ZZZ3, OR7E156P, FKBP5, LOC113230, HRK, ACTG2, STOX1, HTRA1, PABIR3, AADAT,
LOC646719, FUOM, FCGRT, TANGO2, ARHGEF6, CERS1, TBC1D10C, KIAA1755, EXTL1, ACIN1, POTEM, VWA5A, DLC1, CD84, NNMT, IMPA1, STAT4, DDR1, SIVA1, EFTUD2, IMPG2, TMED10P1, NHLH1, NMRAL1, FLRT2,
SCCPDH, TP53TG5, APEX2, FOXI1, CHRFAM7A, TRIM5, NIBAN1, OLIG1, ATAD2, CD34, PEA15, P2RY1, IMP4, CACNA1H, LPA, PCDH7, AP2B1, PPP4R4, OAS2, IL3RA, BMP8B, CAT, PLK2, PTPRM, PTPRK,
PADI2, DGKB, HYCC1, SHISA9, ALDH2, P2RY2, RSPH1, GRIP2, RORB, GPATCH4, NIPA1, CYSRT1, B4GALT2, APOC1, DISC1, AMIGO2, AZGP1, INPP5F, MID1IP1, GRID1, VXN, MAST3, ZFP69B, RNF13, PSMD8,
ANAPC13, DGAT2, IGFBP2, PRR13, FTCDNL1, CALML5, EPHB6, ADRA2B, RNASEH1, GPC4, CHCHD6, LIX1, RASGRP3, CDT1, ACTG1P4, OLFML2A, GPATCH2, TLN2, SPATA4, LYPD5, OVCH1, ISLR, MYADML2, SNCG, GPRC5B,
FAM174C, ATP6V0B, GNG11, GPR62, CRYGD, FARSB, FUNDC1, HSP90AA1, LOC100130746, ZMAT4, CCN1, FAM171A1, IDH3A, TSLIG3A, GMPR2, TMEM74B, CLDN20, NOVA2, TMEM117, PDE11A, COCH, SP140L, PARD3B, APOLD1, BRI3,
CNTNAP2, PLPPR1, SLC25A33, TMEM86A, PCDH15, ARAP2, DTL, TOMM20, CCDC169, SYCE3, SGCG, WNT10A, PRKCA, PDZD11, ADAP1, SLC39A12, ZMYM3, RASGEF1B, VPS41, MGMT, GJB3, DCAF4, PMP22, CHPF, RHOG,
PDZD8, ATP13A2, SLC35F1, TNIK, NADK2, YIPF1, MGC34800, STAT1, PPP2R2C, MYBBP1A, YES1, ZFP36L2, GPR37, AKT1S1, ADAM29, KRT7, CTSB, GYPB, SEMA3B, JCAD, TMSB4Y, RNF157, PNPO, FGFR3, CFAP206,
C1QB, UBE2T, ATG13, ENTPD1, FZD5, LRRC8C, APCDD1, SFRP2, WASL, C6orf89, SLC15A2, ACAA2, HAAO, FOLR2, BCR, TAF7L, LRRC41, WNT6, DGCR6L, PEX16, PLAAT2, TMEM164, TMBIM1, SYNJ2, TOR3A,
MINDY4, HCLS1, SHROOM2, LEF1, LY6H, SIRT2, NCOA4, LARGE2, FZR1, GALNT6, FADS2, GNAO1, UQCC2, GPR149, ZEB2, GLUD1, BZW1, FRAS1, NAGS, LOC400590, HCN2, PALS1, LOC339803, GAB1, CTSO,
GSAP, IGSF3, MYO1B, TBC1D10A, TMEM232, TPPP3, SUSD3, THBS2, CSMD3, CHEK2, TH, CBR1, MAPRE3, CCDC170, C22orf23, MGC24103, TOR4A, OPRL1, MFSD12, TMEM179B, ADGRA1, DDX4, DYNC1I2, FAM184B, RAPGEF3,
B3GNT2, ALDH3B1, HHIP, GAS2, SLC9A9, LOC388849, HEG1, CDRT15P3, TNFRSF1A, ITCH, GRIP1, EOLA1, FAXDC2, CYP1B1-AS1, CCDC39, LIAS, UHMK1, HOXB6, POMP, HCRT, SUMF1, ARHGAP24, RHEB, ADARB2-AS1, ADSS1,
YBX2, RTL8A, PRMT2IP, IGSF6, LINC00320, SHROOM4, CDV3, AHCYL2, ARMC9, CNP, IMMT, SH3KBP1, MMS22L, CTXN3, HIP1R, CDK18, OVOS1P, CRBN, STS, NEFL, LOC100289350, CCRL2, NABP1, CCDC68, RNF141,
OAF, PNPLA6, MROH7, SERPINB8, SCAMP2, RFXANK, ODAD2, EPAS1, CNDP2, TMEM39B, DYNC1I2P1, ANKRD33B, SLC39A10, PYCR3, STK32B, FKRP, TLL2, MAP6, LETR1, SLITRK2, LOC389033, EPCAM, WDFY4, HPR, SMAP1,
PPP2R2B, TPTE2P3, PLSCR3, AP2M1, LCE1D, TMBIM6, NFATC4, CNPY3, PRTFDC1, PIK3C2B, LANCL3, SLC14A1, LOC100131532, CENPO, ATP7A, SHTN1, IL4I1, POMZP3, EFCAB5, ANXA6, AMOT, CPNE5, WIPF1, ZNF213, GRM3,
AGTRAP, CCL28, ACLY, EPS8L1, MARK4, GUK1, SERPINF1, PPIC, SOX5, SLC23A2, GABRE, PSAT1, SLC35A2, ARMCX2, SEPTIN3, KCNE3, CTRB2, DHCR7, LINC00319, CPT1A, DYNC2LI1, CD82, NR1H3, TENM4, TMEM123,
ZFHX4, DACH2, KCNIP1, CACNA2D1, GUCY1A1, PLBD2, TOP1MT, NANOS3, GNG12, NRGN, MRO, PRRG3, CTAGE4, CDC50A, RSPO4, PINK1, DOCK1, PAQR9, NRSN2, PLAU, SNX7, MIR100HG, TNK2, KIAA1549, WDR7,
LOC729683, LHFPL3, PDE2A, APP, KCTD4, CSF2RA, BUD23, CPNE4, RLIM, NRP1, TRIM36, ADAMTS10, MT1M, FAM149A, DACT3, FGD4, COBLL1, VAMP3, NXPH1, PPM1M, MRAS, RSPH14, SPA17, STUM, FAM120A,
FTO, TYROBP, OR2AK2, HRCT1, LUM, CDK5R2, S100Z, SLC16A1, DNAH6, ULK4, GPC5, COL3A1, TC2N, THY1, CFAP43, SNX19, SLC30A1, HDAC1, C1orf216, NOTCH2NLA, SERPINE2, SIRPG, SYNPO, SGCD, MAGEL2,
VARS1, CKMT2, FOXD1, LINC01098, NCF4, CHD3, ZNF503, LMO3, SCARB2, PEX2, SSTR1, ASRGL1, AMFR, GABARAP, LINC00545, NETO1, NDN, SIGLEC8, CEBPB, CCN3, CTNNA2, PFDN6, C1orf52, FAM124A, RIMBP3,
DEMA1, CYRIA, LRP5L, DYNLL1, RTN3, CCAR2, FOXS1, MIR663AHG, IFI27, CASC15, GLT8D2, ACAN, CMTM5, HLA-J, APBB1IP, CLBA1, MRPS15, COL4A5, RGS1, P2RX6P, DCUN1D4, TMSB10, CCDC70, MIS18BP1, ALG3,
FIG4, DPP10, ARSF, USP14, SUN3, LRRTM4, PPP6R1, TMEM219, DAPK1, CDC16, KALRN, PRKACA, SLC2A10, FKBP11, PIK3CG, CCDC152, TTYH1, DNAH12, CHRDL2, CD33, PRSS35, KCNJ10, DOCK8, TMEM191A, GRIN3A,
SKIL, ACP5, AREG, UBE2MP1, NEK2, MAG, RAB30, ADD1, TTL, TBC1D26, NIM1K, SMIM10L2A, ERBB3, REEP5, TNFRSF21, PTP4A3, POC1A, OMG, PALLD, CDCA7, BEST1, FCGR3B, ERLEC1, KIF21B, GRAMD2B,
IGSF11, TSPAN3, MEST, PFKFB2, SAMD1, PXDNL, ABLIM2, ZDHHC9, PROC, SH2D5, KL, IL21R, EYA1, ENOX2, PPP2R5A, EVI2A, RBMS1, AKAP13, SMIM29, BATF3, FSCB, VAT1, FBXL13, LINC02716, RPP25,
DNAJC22, TPP1, PTPRO, SUSD1, NXPE3, SWAP70, KCNE2, ZNF593, GNA12, OPALIN, INKA1, PDGFB, CCDC102B, TRAF5, ATP6V0E1, HUWE1, PEX19, DLX2, RIPK2, HSPA2, LOC100131482, ABCC9, LIAT1, UTRN, INSL5,
ISOC1, LGALS1, AKNA, PLEKHG1, MIAT, AP3M2, MYO1E, CDC14C, MBP, ASCL1, CABYR, GEN1, KIF1A, RPS26P11, LGALS9B, MORN2, CDHR1, BTG3, ARRDC4, RIN3, GRK6, ZNF215, UBE2D2, CPNE7, NECTIN3,
PLEKHN1, DPCD, CXCR4, LNPK, IFT70A, PGRMC1, PLCG2, TOR1A, SLC1A1, LOC729722, SYT10, HTR2A, ALK, SNPH, PRKAG2, EFCAB11, NDUFA3, HTATIP2, HMGCS1, WNT7A, TUBA1A, TLK1, CDC42EP1, CDK6, ENPP4,
SRL, C11orf71, METTL8, CAPN13, OXTR, LYRM4, ARMC10P1, SDHAF3, ANXA4, CYB561, CRYBB1, SNTB1, PPP2R2A, NELL1, GUF1, RHOQ, SOX2-OT, LAMP2, FYRD1, SMARCAL1, ANO6, SFXN5, CCDC160, KCNJ5-AS1, PTGFRN,
FAM225B, ABCC4, ISM1, DECR1, WASHC3, EGFL6, NCALD, DUSP18, TMEM196, MMP28, CFAP251, PDE1C, ACER1, SNX9, CTSH, PGAM1P8, OAS1, SOX3, PDE1B, TOM1L2, COL1A1, CA2, H4C11, MYCNOS, TCP11L1,
LOC648987, SLC61A1, PDZRN4, EDIL3, CCL5, RGL3, SAMD8, LZTS1, PYCR2, MAP3K11, MPEG1, AAGAB, PLAAT1, HSD17B4, SERHL2, RAB7B, KIAA1217, ASPA, ARMC10, TBC1D8B, TACO1, ENAH, MAFF, ZNF469, SMOC2,
PRELP, RAC3, DNAI7, NDC1, ARHGAP36, CALCR, XRCC4, LGALS3BP, DPYSL3, ANKRD24, HMGN5, UQCR11, LYL1, LGALS8, KLHL35, HTR1A, TUBB7P, BACE1, IGSF22, SLC30A10, LIN28B, ESAM, SLC38A5, KLHL25, GNAL,
RFFL, USP18, FMNL2, CTNNA1, PTPRF, SCARNA17, COQ2, CTNND2, PJA2, KICS2, LRRC34, SOX13, CRABP2, MCFD2, ATP1A2, LOC100128775, RASL10B, CNOT11, MRPS25, MANBAL, SEC22C, MKX, RHBDL2, DUSP19, IL10RA,
LOC646890, CPM, TAOK1, STOM, GGCT, ALCAM, JAKMIP1, FAM86C1P, NPY1R, TANC2, GJC2, SMIM10L2B, COLCA1, VGF, ZFP36L1, MIPEP, TEAD3, SLC6A12, RPP40, PLEKHA4, RAB6B, PGAP6, SAMD5, CD6, TGFB2,
PTPRN, DLX4, ATXN10, CLSPN, CYB5R2, RALB, PREX1, TMEM150C, CYP2B6, BTBD10, DOCK10, MECOM, TSC22D1, ZNF511, ENPP2, TECTA, CHRNB2, EGFR, PTGIR, SERPINI1, AIRIM, TRAPPC5, CTTNBP2, PRELID2, TPST2,
ZMAT3, LDB3, MRPS6, SP140, LIMK1, TMEM63A, SLFN5, TMEM45B, BRCA1, NWD1, ASAP1, RANBP17, DAPK2, TRIM51G, BEX3, MYBPHL, RAB5A, PLXNB3, ARHGAP42, CASP10, LIN7B, ADCK2, PFN1, MAP2, LRRTM2,
ABCA8, SLC35F6, NPTX2, FGF10, MFAP3L, DNAJC13, RNF14, BHMT2, ITGB8, CEP41, NLGN3, FILIP1L, LOC145837, TM9SF4, TRPM6, PDK4, NINJ2, GLRA3, VRK2, CXCL11, NAALAD2, AGBL4, UGGT2, COL12A1, NKX6-2,
MYO7A, TMEM235, PCDH9, EEIG1, TCF7L2, STK3, QTMAN, IMPACT, RASSF5, DNAJC10, CXCL3, SRD5A1, LPAR1, HSPA4, PRSS12, NPHP1, LACC1, DYRK3, SF3B5, SLC17A8, PNMT, SEMA3D, PDK3, PRDM5, GNG10,
VPS35, CXADR, KCNAB2, VSIG1, SCD, TMEM176B, DMRT2
